Organism: Rattus norvegicus
Source: miEAA, miRWalk GO mature

microRNAs (3):
rno-miR-124-3p, rno-miR-29b-3p, rno-miR-322-5p

microRNA set: GO0042470 melanosome
